Organism: Xenopus laevis
Source: Gene Ontology annotations
Aspect: biological process
Evidence codes: IEA electronic annotation

Genes annotated directly (2):
- cd28.L (CD28 molecule L homeolog): acts upstream of or within, IEA
- cd28.S (CD28 molecule S homeolog): acts upstream of or within, IEA

Further genes annotated to more specific terms (2):
- sh3rf1.S (SH3 domain containing ring finger 1 S homeolog)
- vsig4.L (V-set and immunoglobulin domain containing 4 L homeolog)

GO term: regulation of T cell proliferation
Any process that modulates the frequency, rate or extent of T cell proliferation.
Identifier: GO:0042129
Synonyms: regulation of T lymphocyte proliferation; regulation of T-cell proliferation; regulation of T-lymphocyte proliferation
Parent terms: is a regulation of lymphocyte proliferation; is a regulation of T cell activation
Regulates: regulates T cell proliferation
Child terms with annotated genes: negative regulation of T cell proliferation (1); regulation of alpha-beta T cell proliferation (1)
